# Chromosome 12 12p trisomy

Organism: Homo sapiens
Source: Enrichr library Rare Diseases AutoRIF Gene Lists
Set type: genes associated with a disease
Resource: https://amp.pharm.mssm.edu/geneshot/

Genes (34):
UQCRB, SALL4, CCL4, NOTCH1, CCND1, BCL2, BCR, MYD88, RUNX1, SSB, MN1, CD5, PTER, TRAM1, CHAT, GRIN2B, CD38, BTK, CD4, CD33, SRI, SF3B1, ITGB7, BIRC3, ETV6,
TP53, RAP1B, CDKN2A, RASGRP2, FGFR3, MEIS2, EPCAM, AFP, BCL3
